# MEOX1 (mesenchyme homeobox 1)

Organism: Homo sapiens
Source: ChEA3 tissue library, innate immunity
Content: genes co-expressed with the factor in samples of this tissue

Co-expressed genes (300):
DIO3, DES, RTL1, KCNA1, SFRP2, KRT75, PPP1R14C, NR0B1, THBS2, VGLL2, NEFM, KCNG1, DLK1, REXO1L11P, TNC, CRTAC1, COL6A2, RP11-1118M6.2, SERPINA3, HAP1, GPC1, PAQR9, WNT9A, PDLIM3, RNF19A,
GRK5, AC009237.17, AC009238.7, PYGB, LOXL2, ZNF469, DNAH5, DCBLD2, E2F7, SEMA3G, BDKRB2, IL11, AC084121.14, MYO3A, TMEM278, RP11-589F5.4, SSTR5, GPR158, EML1, MAFA, SLC44A5, NGEF, GARIN5B, ADRA1B, PWWP3B,
HCFC2P1, WEE1, CHRDL2, GDF11, F2RL1, AMPH, NGFR, MEST, SLIT2, DGKI, CPXM1, SPEM1, BEGAIN, ULBP3, MAMDC2, AC114814.2, RP11-447L10.1, COL4A1, CHST8, CPA5, CASP3, AC006328.1, AC012005.2, KIAA1217, COL22A1,
SVIL, OTOS, SPSB4, CCDC166, APCDD1L, SNAI2, PDE8B, HMGN2P39, PPP4R4, AC023908.1, SEC14L2, NTN1, AHNAK2, SLC10A6, ERRFI1, COL6A1, CHSY3, ADAMTS16, BMERB1, GRIN2A, GPS2, SERPINE1, ADAMTS1, DRC9, BMP5,
ADAM12, C22orf23, ZP4, FAM222A, GPR101, SYNPO, RP1-152L7.5, PDLIM1, RP11-252C24.2, SYTL4, COL7A1, AC243734.1, RP11-307N16.6, PTPRH, TMEM132B, DST, RP11-529A4.4, PCBP3, RP1-290F12.3, RP11-374M1.10, FSIP1, FGFR3, FAM114A1, TPST2, C20orf141,
RALGAPB, ACOT12, ARL4C, CPA4, PPIAP25, PDP1, AKAP12, WASL, AC093787.1, LNX1, RGS3, RP11-815J4.6, CEMIP, RP11-290H9.2, TCEAL9, ULBP1, JAG1, AC005255.3, HIRAP1, ART5, EHD2, RP11-307L3.2, TRNP1, OR7E96P, GFPT2,
COG5, SRP54, TRIO, PERP, RPL34P1, PIRT, INPP5J, FOXG1, CAPN5, SLC6A8, DSEL, AQP1, CHRNA7, CAMK2N1, AC127070.1, SRPX2, RP11-341G5.2, CCND1, NKD1, RP11-422P24.9, RP13-483F6.2, OR10G3, RP11-51L5.3, MTND4LP5, AC092106.2,
CYCSP48, AC092638.2, RP11-758G22.1, NPTXR, RP11-104C4.6, ATP6V1G1P6, METTL24, RP11-133L14.2, CYCSP38, CYCSP1, NETO1, RP1-138B7.4, RP1-19N1.1, RP11-497J7.2, CYCSP27, CTD-2301A4.1, NPM1P41, ADIPOR1P2, TXNL1P1, SERINC5, FCF1P5, PGAM1P12, AC093698.1, GPR142, RP1-128O3.5,
IGF1R, RP11-493E3.1, RP11-118D22.3, RP11-613G13.1, AC096775.2, ARF4P4, RP11-509P12.1, SEPTIN12, GPC6, PKMP3, PGPEP1L, CD276, CH17-39B16.2, SPAG11B, RP11-404K5.1, RP11-697E2.9, CCN3, RPL30P7, PTGES, PLK5, RP11-804H8.5, RP11-1415C14.4, BACE2, FBXO32, AC012066.1,
MEDAG, RPS4XP15, RP1-152L7.9, CDHR1, PGM3, PXYLP1, COX6B1P1, CYB5R2, RPL22P11, SPRED3, LIF, PTK2, AC114776.1, RP11-111F16.2, AC111200.7, RP11-696L21.2, DAZAP2P1, RAP1BP3, RP1-95L4.3, RP3-406A7.3, DRC2, RPS3AP50, SYTL5, CRIP1P4, PANX2,
PALM2AKAP2, RP11-291L19.1, RP11-264F23.1, RP5-890O15.3, ANKRD65, ALOX15P2, AC010878.3, RPL31P7, GOLGA3, ADAMTS7P1, PGM2L1, NFIL3, FLNC, HNRNPA1P47, CTD-2267D19.4, KCNC1, GNL2P1, LPCAT2BP, LAMC1, LCE3A, RPS2P52, RPL39P33, CHPF, ADAMTS4, ZNF474,
RPL29P12, RPL35P4, TNXB, RP11-366L18.1, AC104843.4, EEIG1, SPACA7, SUCO, DIP2C, GALNT17, CTC-448F2.3, MXRA5, RP11-548K12.3, COL4A2, SEMA3E, RP11-274B18.3, RP11-14I2.2, UBBP3, RP1-72A23.3, SLC44A3, SCN4A, AC114755.4, OR6M1, CNOT12, IGKV1D-22
